Organism: Xenopus laevis
Source: Gene Ontology annotations
Aspect: cellular component
Evidence codes: IEA electronic annotation

Genes annotated directly (1):
- sptbn2.L (spectrin, beta, non-erythrocytic 2 L homeolog): located in, IEA

GO term: spectrin-associated cytoskeleton
The part of the cytoskeleton composed of spectrin, protein 4.1 and ankyrin. Spectrin-associated cytoskeleton is associated with the plasma membrane.
Identifier: GO:0014731
Parent terms: is a cytoskeleton
